Organism: Homo sapiens
Source: miEAA, NPInter mature

microRNAs (4):
- hsa-miR-4500
- hsa-miR-370-3p
- hsa-miR-296-3p
- hsa-miR-4458

microRNA set: C22orf29
